# bt474

Organism: Homo sapiens
Source: Harmonizome dataset GeneRIF Biological Term Annotations
Set type: biological term
Association: gene-biological term associations from literature-supported statements describing functions of genes
Measurement: association by literature curation

Genes (14):
CAV1, EIF3A, ERBB2, FGF2, FGF4, FGF8, H2AX, NFE2L2, PARP1, PTP4A3, SLC25A5, TNFRSF10A, TNFRSF10B, TNFRSF10D
